Organism: Mus musculus
Source: Mouse Genome Informatics, Mammalian Phenotype annotations of single-gene genotypes

Genes whose perturbation gives this phenotype (6):
- Aldh1a2 (aldehyde dehydrogenase family 1, subfamily A2): Aldh1a2<tm1Dll>/Aldh1a2<tm1Ipc> PMID:12563036
- Ripply3 (ripply transcriptional repressor 3): Ripply3<tm1Sjt>/Ripply3<tm1Sjt> PMID:21177346
- Foxi3 (forkhead box I3): Foxi3<tm1.2Akg>/Foxi3<tm1.2Akg> PMID:24650709
- Pax9 (paired box 9): Pax9<tm1Rbal>/Pax9<tm1Rbal> PMID:9732271
- Tbx1 (T-box 1): Tbx1<tm1Pa>/Tbx1<tm1Pa> PMID:11242110; Tbx1<tm1Bld>/Tbx1<tm1Bld> PMID:11971873; Tbx1<tm1Bem>/Tbx1<tm1Bem> PMID:21177346
- Chrd (chordin): Chrd<tm1Emdr>/Chrd<tm1Emdr> PMID:12810603

Further genes annotated to more specific terms (3):
Eya1, Hoxa3, Pax3

Phenotype: abnormal pharyngeal pouch morphology
any structural anomaly of the balloonlike diverticulae of the embryonic pharyngeal endoderm that line the inside of the branchial arches; these paired endodermal evaginations develop in a craniocaudal sequence between the branchial arches, e.g. pouch 1 lies between arches 1 and 2; in mammals, there are four well-developed pairs of pouches (the fifth and sixth pair is vestigial or absent); the pouch endoderm reaches the branchial groove ectoderm to form the double-layer branchial membranes that separate them
Identifier: MP:0006031
Synonyms: abnormal branchial pouch morphology; abnormal endodermal pouch morphology
Parent terms: is a abnormal embryonic tissue morphology
Child terms with annotated genes: abnormal ultimobranchial body morphology (6); abnormal first pharyngeal pouch morphology (1)
